microtubule anchoring at centrosome
Bos taurus, Gene Ontology annotations

Any process in which a microtubule is maintained in a specific location in a cell by attachment to a centrosome.

Identifier: GO:0034454
Parent terms: is a microtubule anchoring at microtubule organizing center
Aspect: biological process
Evidence codes: IBA biological aspect of ancestor; IEA electronic annotation; ISS sequence or structural similarity

Genes annotated directly (5):
- NIN (ninein): involved in, IEA
- CEP19 (centrosomal protein 19): involved in, ISS; IBA; IEA
- PCM1 (pericentriolar material 1): involved in, IEA; IBA
- MAP1S (microtubule associated protein 1S): involved in, IEA
- CCDC68 (coiled-coil domain containing 68): involved in, IBA; IEA
